# FOXJ3 (forkhead box J3)

Organism: Homo sapiens
Source: ChEA3 tissue library, hematopoietic
Content: genes co-expressed with the factor in samples of this tissue

Co-expressed genes (300):
AC027124.2, MORF4L1P7, RPS23P6, OR1L1, RP11-486M3.3, TMEM229A, RP3-378P9.2, MAPK4, ATF4P1, ATF4P2, SCAMP5, COX5AP2, RP11-447H19.3, MTPN, RP11-24C14.1, SEMG2, GS1-388B5.4, MTND6P18, TWNK, RPL7AP58, RP11-134K13.2, AGAP6, CWC22, HMGN2P47, SEC23B,
EIF3IP1, STAMBPL1, ACTR3BP2, AC006499.6, CUL1, SNW1, RP5-1047A19.6, CADPS2, RP11-1046B16.1, RP1-276J11.2, TRIM56, ATP8A2P2, AGAP14P, RP11-688H10.1, CTD-2102P23.1, MYL6P5, MTND5P2, ST3GAL5, ADARB2, MYSM1, TMEM151A, DNMBP, RP11-166B14.1, CALM1P1, CAND1,
OR13G1, DNM1P31, WFDC11, CA10, RPS20P35, GOLGA8R, KIAA1143, AF196972.3, NOXA1, TGIF1P1, JAG1, HINT1P1, GLULP6, RP11-738O11.12, OR5B3, AC005609.2, RPL21P24, PALS1, ENPP7P13, KRTAP19-7, RP11-864G5.7, RP11-213L8.1, DEFB128, RP1-290F12.3, ELOBP4,
PRAMEF13, OR5M5P, ATP5MC1P6, DYNLL1P5, PTCD2P1, TRAPPC8, GPR119, SUMO2P17, ANKRD36BP1, GOLGA8UP, SAPCD2P1, RAP2C, PIGCP2, RAB1A, RP11-312J18.5, FOXB2, OR8B8, RP13-213K19.1, RP11-367E12.4, MTCO1P23, EXD3, KRT18P63, TRIM60P19, RP4-597N16.1, MRPL45P1,
RP11-1118M6.2, OR8B9P, RP11-113C12.8, RP11-382N13.1, RP11-24M17.5, RP11-451O18.1, AF228730.13, RP11-132E11.4, HYAL1, SPIN4, RAB6A, AL022344.2, ST6GALNAC2, HNRNPKP2, RP11-949J7.8, AP000936.5, HOMER1, AC124944.4, YBEY, LSM3P3, CRYBG3, MTCO2P23, MARCHF10, ATP5PBP6, ZFYVE19,
GUSBP2, RP11-123C21.1, RAC1P4, TESK1, SNRPEP2, ADORA2BP1, YPEL5, GOLGA8K, KGD4, RP11-344N17.13, SEC14L5, ZNF587P1, GABRA6, FBXW11P1, HNRNPKP1, RP11-693J15.3, MYBPC3, KLK7, RP1-127L4.10, QRSL1P3, NUP153, RP4-641G12.4, HMGB1P13, DDHD2, HMCN2,
PPP1R2P10, KRT8P29, RP11-304F15.5, PI4KB, CRB1, KANK4, OR51B5, CSN3, TRBV6-8, RP11-534L6.3, AC073465.3, RP11-374M1.7, TIMM10B, ROPN1B, R3HDM2, LRCH1, HNRNPKP3, SEC14L1, YTHDC2, RP4-604A21.1, AC012314.19, SLC35G3, SMPD3, ZKSCAN7, SLC44A2,
PPP1R36, FMO5, RP11-38O23.3, CCDC18, RP11-15J10.8, TRAF4, TRMT112P7, YJU2B, UBA2, PKMP3, RP11-93O17.1, ZNF669, MCM9, EIF4A3P1, CRTAM, AC016142.1, AC104981.1, AL133335.1, CENPS-CORT, FAM91A3P, RP11-375D13.1, KCNH1, FEM1AP3, RPSAP6, KLK10,
CCDC148, ARMCX3, TAX1BP1, ZNF221, RBM39, AC138969.4, ABT1P1, GPAT4, SUMO2P14, AC115115.4, CTB-113I20.1, ZCCHC3, RPSAP18, SNURF, MED4, RP11-62J1.3, XIAP, RP11-221H10.2, LDLRAD1, RPS4XP19, GABRG3, UBE4B, SIK3, UNC50, RP11-510I6.3,
RPL5P25, AL592183.1, AC021016.7, RP11-281B1.2, RP11-102M11.1, CTD-2356P16.6, TMEM219, RP11-351I24.3, OR8A2P, PRSS16, PSMC3IP, RP11-697N18.3, RP5-1051D14.2, TUBB3P2, MTRR, RP11-259P15.4, RP5-1004I9.2, RP11-536C10.5, CH17-5A7.1, AP002530.2, TERF2, FOXH1, RP11-157L3.3, TMEM248, RPL23AP90,
RP11-132E11.3, BCL9, VN1R51P, RPS26P11, AGMAT, FAM27D1, NUFIP2, RP11-313I2.7, RP3-455E7.1, RPS21P4, PRH1, ST3GAL6, EFHD1, RP11-59E19.3, OSER1, SAV1, KRT18P48, HSPE1P10, RP11-147K6.1, PAK5, SAP25, BMP2KL, CLDN4, SLC13A3, OR7A1P,
WDR82P1, CFAP144P2, RP11-384L8.2, CTBP2P2, ROPN1, FAM241A, KLHL21, AC007163.1, CLASP2, TRGV5, CFAP65, FUT9, CTC-360J11.6, DDX3X, CEP76, OR5AC4P, RP11-490K7.1, TMEM201, GPHRB, GLYATL1P1, ACTN3, TEP1, SPRR1A, ATP10A, LEPROTL1
